1st branchial arch mandibular component mesenchyme derived from head mesoderm
Mus musculus, Alliance of Genome Resources curated wild-type expression

Identifier: EMAPA:16386
Parent terms: is a 1st branchial arch mesenchyme derived from head mesoderm; part of 1st branchial arch mandibular component mesenchyme
Aspect: anatomical structure

Genes expressed here (7):
- Yap1 (yes-associated protein 1): (TS17, immunohistochemistry) PMID:26718006
- Adamts9 (ADAM metallopeptidase with thrombospondin type 1 motif 9): (TS15, RNA in situ) PMID:15939373
- Hoxa3 (homeobox A3): (TS14, RNA in situ) PMID:11784044
- Myod1 (myogenic differentiation 1): (TS15, immunohistochemistry) PMID:18816853
- Tbx1 (T-box 1): (TS15, immunohistochemistry) PMID:18816853; (TS15, RNA in situ) PMID:18816853
- Tcf21 (transcription factor 21): (TS15, immunohistochemistry) PMID:18816853
- Isl1 (ISL1 transcription factor, LIM/homeodomain): (TS15, immunohistochemistry) PMID:18816853
